Organism: Homo sapiens
Source: Harmonizome
Sets of genes/proteins extracted from pathway figures in research publications using optical character recognition, updated for 2024

IL1B, IL6, TNF (PMC10298365__F5; Neonatal Meningitis-Causing Escherichia coli Induces Microglia Activation which Acts as a Double-Edged Sword in Bacterial Meningitis (Pathway Figure Optical Character Recognition, ))
ADA, GPX4, GSR, LOX, LPCAT3, NCOA4 (PMC10584331__F1; Ferroptosis mechanisms (Pathway Figure Optical Character Recognition, ))
CCND1, E2F1, EGF, EGFR, STAT3 (PMC2361115__F1; Cytoplasmic/traditional and nuclear modes of the EGFR signalling pathway (Pathway Figure Optical Character Recognition, ))
CDK5, PAK1, RHO, SRF (PMC2889604__F7; The regulation of neuronal migration and neurite outgrowth by the MRTF/Srf pathway (Pathway Figure Optical Character Recognition, ))
EGF, EGFR, ERBB2, GRB2, HGF, TGFA (PMC10532491__F2; Targeted EGFR Nanotherapy in Non-Small Cell Lung Cancer (Pathway Figure Optical Character Recognition, ))
CX3CL1, CX3CR1, ICAM1, RELA, RELB, VCAM1 (PMC11012077__F2; Chemokine Fractalkine and Non-Obstructive Coronary Artery Disease—Is There a Link? (Pathway Figure Optical Character Recognition, ))
AKT1, DUSP10, NFKB2, PTEN, REL, RHEB (PMC2246264__F9; Proposed mechanism for MnSOD-mediated mitochondria to nucleus signaling and crosstalk with the IIS pathway (Pathway Figure Optical Character Recognition, ))
ABCB1, CYP2D6, CYP3A4 (PMC10875059__F3; Pharmacogenomics and non-genetic factors affecting drug response in autism spectrum disorder in Thai and other populations: current evidence and future implications (Pathway Figure Optical Character Recognition, ))
MAVS, MFN2, NLRX1, UQCRC2 (PMC2874622__F2; The Role Of Mitochondria In The Mammalian Antiviral Defense System (Pathway Figure Optical Character Recognition, ))
CDK4, E2F1, E2F4 (PMC1958996__F2; Transcriptional control of adipocyte formation (Pathway Figure Optical Character Recognition, ))
APOB, LDLR, PC, SP1 (PMC1351175__F11; Proposed Receptor Ck - dependent signaling pathway involved in hTERT gene regulation at the transcriptional level (Pathway Figure Optical Character Recognition, ))
CDC42, PRF1, TF (PMC2901643__F2; Putative signaling components in fungal mating interactions (Pathway Figure Optical Character Recognition, ))
RHEB, TSC1, TSC2 (PMC2997006__F1; Tor pathway in the model fungi Saccharomyces cerevisiae and Schizosaccharomyces pombe (Pathway Figure Optical Character Recognition, ))
CAV1, GRB2, PTEN, TSC1, TSC2 (PMC10884763__F3; Illustrative representation of molecular mechanisms of obesity-induced non-communicable diseases (Pathway Figure Optical Character Recognition, ))
APC, CDH1, CTNNB1, GSK3B (PMC1850660__F1; Summary of established Beta-catenin pathways (Pathway Figure Optical Character Recognition, ))
MMP2, MMP9, TLR2, TNF (PMC11015710__F2; Rosacea: Pathogenesis and Therapeutic Correlates (Pathway Figure Optical Character Recognition, ))
CBL, EGF, EGFR, GAB1, GRB2 (PMC11024251__F2; Signaling pathway of EGF (Pathway Figure Optical Character Recognition, ))
IRF3, IRS1, MYD88, SRC, TAB1, TLR4 (PMC11276987__F10; Lipids as signaling molecules that regulate metabolism (Pathway Figure Optical Character Recognition, ))
APC, CTNNB1, MLH1, MSH2, PMS2, SMAD4 (PMC2597811__F1; Molecular Genetics of Colorectal Cancer: An Overview (Pathway Figure Optical Character Recognition, ))
ACAN, DDT, HP (PMC2588608__F2; Pathway Annotation and Summary Hit Table (Pathway Figure Optical Character Recognition, ))
RELA, SIRT1, SIRT6, SUV39H1, TLR2, TLR4 (PMC10981339__F3; Anti-inflammatory effects of SIRT in IVDD (Pathway Figure Optical Character Recognition, ))
CTNNB1, DDX17, GATA4, SFRP4, TNNT2 (PMC10407612__F8; Ghrelin in promotion of ADMSCs cardiomyocyte differentiation (Pathway Figure Optical Character Recognition, ))
CSK, GRB2, SLAMF7, TF (PMC10571764__F1; Therapeutic mechanisms involving elotuzumab and Anti-SLAMF3 in multiple myeloma (MM) (Pathway Figure Optical Character Recognition, ))
APC, CTNNB1, LRP5, LRP6 (PMC2959043__F3; Wnt/Beta-catenin signaling Ctenophore pathway (Pathway Figure Optical Character Recognition, ))
CDKN1A, GFI1, MYC (PMC2869400__F9; A model of Gfi-1-mediated repression of CDKN1A and other Miz-1 target genes (Pathway Figure Optical Character Recognition, ))
ADAM9, AKR1B10, ALCAM, CCL2, MFSD2A, RHO (PMC10137309__F3; Extravasation steps in lung cancer brain metastasis (Pathway Figure Optical Character Recognition, ))
EIF4E, PDK1, RHEB, RICTOR, TSC2 (PMC3203685__F1; Summary of the Proceedings from the 10th Annual Meeting of Molecularly Targeted Therapy in NSCLC (Pathway Figure Optical Character Recognition, ))
CASP3, FADD, FAS, LBP (PMC11174690__F3; Fas/Fasl signaling pathway by active ingredients in goji berries (Pathway Figure Optical Character Recognition, ))
APC, CREB1, EGFR, HDAC1, NOTO, RHOA (PMC2330230__F9; Candidate interactors and their putative postion in the Frizzled signaling pathway (Pathway Figure Optical Character Recognition, ))
APC, CD28, CD80, CD86, ZAP70 (PMC10035551__F1; Regulation of PD-1 and PD-L1 expression in sepsis (Pathway Figure Optical Character Recognition, ))

Collection: PFOCR Pathway Figure Associations 2024
